MTH1 (Mth1p)
Saccharomyces cerevisiae, TFLink, small-scale evidence

Targets (1):
- SUC2 (beta-fructofuranosidase SUC2): enzymatic study [Yeastract]; PMID 24170807, 25810078
